# external side of plasma membrane

Organism: Drosophila melanogaster
Source: Gene Ontology annotations
Aspect: cellular component
Evidence codes: IBA biological aspect of ancestor; IDA direct assay; IMP mutant phenotype; ISM sequence model

The leaflet of the plasma membrane that faces the extracellular side of the cell, including any protein embedded in, attached to, or peripherally associated with it.

Genes annotated directly (14):
- Gfrl (Glial cell line-derived neurotrophic family receptor-like): is active in, IBA | located in, IDA PMID:23284846
- Toll-7 (Toll-7): located in, IDA PMID:22464169
- dlp (dally-like): located in, IDA PMID:25267296
- Kal1 (Kallmann syndrome 1): located in, IDA PMID:17034626
- Mco1 (Multicopper oxidase 1): located in, ISM PMID:22847425
- fs(1)M3 (female sterile (1) M3): located in, IDA PMID:11959840
- qvr (quiver): located in, IDA PMID:18635795
- knk (knickkopf): located in, IDA PMID:16339194
- Mipp1 (Multiple inositol polyphosphate phosphatase 1): located in, IDA PMID:26628373
- dally (division abnormally delayed): is active in, IDA PMID:39494616 | located in, IMP PMID:22872085
- Mmp2 (Matrix metalloproteinase 2): located in, IDA PMID:25267296
- fs(1)N (female sterile (1) Nasrat): located in, IDA PMID:11959840
- Tl (Toll): located in, IDA PMID:22464169
- CAH2 (Carbonic anhydrase 2): located in, ISM PMID:22989910

Genes annotated directly: is active in, IBA (23):
- ATP6AP2 (ATPase H+ transporting accessory protein 2)
- CG12111 (uncharacterized protein)
- CG14499 (uncharacterized protein)
- CG14500 (uncharacterized protein)
- CG14866 (uncharacterized protein)
- CG15358 (uncharacterized protein)
- CG15818 (uncharacterized protein)
- CG43055 (uncharacterized protein)
- CG43797 (uncharacterized protein)
- CG7763 (uncharacterized protein)
- CG8343 (uncharacterized protein)
- lectin-21Ca (lectin-21Ca)
- lectin-21Cb (lectin-21Cb)
- lectin-22C (lectin-22C)
- lectin-24A (lectin-24A)
- lectin-24Db (lectin-24Db)
- lectin-29Ca (lectin-29Ca)
- lectin-37Da (lectin-37Da)
- lectin-37Db (lectin-37Db)
- Lectin-galC1 (Galactose-specific C-type lectin)
- nw (narrow)
- Sfp24F (Seminal fluid protein 24F)
- tfc (triforce)

Further genes annotated to more specific terms (1):
- Cht2 (Chitinase 2)

Identifier: GO:0009897
Synonyms: external leaflet of plasma membrane; outer surface of cytoplasmic membrane
Parent terms: is a side of membrane; part of plasma membrane; part of cell surface
Child terms with annotated genes: external side of apical plasma membrane (1)
